# CHP212

Organism: Homo sapiens
Source: Harmonizome dataset CCLE Cell Line Gene Mutation Profiles
Set type: cell line
Association: gene-cell line associations by mutation of gene in cell line
Measurement: gene mutation by hybrid capture sequencing

Genes (73):
- ACACA (acetyl-CoA carboxylase alpha)
- ADAM10 (ADAM metallopeptidase domain 10)
- ADAM17 (ADAM metallopeptidase domain 17)
- ADAM28 (ADAM metallopeptidase domain 28)
- ADGRG4 (adhesion G protein-coupled receptor G4)
- AKAP12 (A-kinase anchoring protein 12)
- AKAP9 (A-kinase anchoring protein 9)
- ALPK2 (alpha kinase 2)
- ATP13A5 (ATPase 13A5)
- CACNA1F (calcium voltage-gated channel subunit alpha1 F)
- CACNB2 (calcium voltage-gated channel auxiliary subunit beta 2)
- CDC42BPG (CDC42 binding protein kinase gamma)
- CDH3 (cadherin 3)
- CEP43 (centrosomal protein 43)
- CHIC2 (cysteine rich hydrophobic domain 2)
- CILK1 (ciliogenesis associated kinase 1)
- CLTCL1 (clathrin heavy chain like 1)
- CREB3L2 (cAMP responsive element binding protein 3 like 2)
- DDR2 (discoidin domain receptor tyrosine kinase 2)
- EDN1 (endothelin 1)
- EEF1D (eukaryotic translation elongation factor 1 delta)
- EP300 (EP300 lysine acetyltransferase)
- EPHA5 (EPH receptor A5)
- EPHA6 (EPH receptor A6)
- EPHB6 (EPH receptor B6)
- ETV1 (ETS variant transcription factor 1)
- FER (FER tyrosine kinase)
- FGFR3 (fibroblast growth factor receptor 3)
- FLI1 (Fli-1 proto-oncogene, ETS transcription factor)
- FN1 (fibronectin 1)
- GRIA3 (glutamate ionotropic receptor AMPA type subunit 3)
- GUCY2C (guanylate cyclase 2C)
- ILK (integrin linked kinase)
- ITPR2 (inositol 1,4,5-trisphosphate receptor type 2)
- JAG1 (jagged canonical Notch ligand 1)
- KLK7 (kallikrein related peptidase 7)
- MAML3 (mastermind like transcriptional coactivator 3)
- MAP3K1 (mitogen-activated protein kinase kinase kinase 1)
- MAP3K14 (mitogen-activated protein kinase kinase kinase 14)
- MECOM (MDS1 and EVI1 complex locus)
- MLLT6 (MLLT6, PHD finger containing)
- NCAM1 (neural cell adhesion molecule 1)
- NCAPD3 (non-SMC condensin II complex subunit D3)
- NLK (nemo like kinase)
- NPM1 (nucleophosmin 1)
- NPR1 (natriuretic peptide receptor 1)
- NR1H2 (nuclear receptor subfamily 1 group H member 2)
- NR3C1 (nuclear receptor subfamily 3 group C member 1)
- NRAS (NRAS proto-oncogene, GTPase)
- PASK (PAS domain containing serine/threonine kinase)
- PAX3 (paired box 3)
- PDE4DIP (phosphodiesterase 4D interacting protein)
- PIK3C2G (phosphatidylinositol-4-phosphate 3-kinase catalytic subunit type 2 gamma)
- PLPP5 (phospholipid phosphatase 5)
- PPP3R1 (protein phosphatase 3 regulatory subunit B, alpha)
- PRKDC (protein kinase, DNA-activated, catalytic subunit)
- RARB (retinoic acid receptor beta)
- RECQL4 (RecQ like helicase 4)
- RPS6KB1 (ribosomal protein S6 kinase B1)
- RPS6KL1 (ribosomal protein S6 kinase like 1)
- SEPTIN9 (septin 9)
- SPTAN1 (spectrin alpha, non-erythrocytic 1)
- STK25 (serine/threonine kinase 25)
- STK31 (serine/threonine kinase 31)
- STK32B (serine/threonine kinase 32B)
- TAB1 (TGF-beta activated kinase 1 (MAP3K7) binding protein 1)
- TGFB2 (transforming growth factor beta 2)
- TP63 (tumor protein p63)
- TRIM33 (tripartite motif containing 33)
- TRPS1 (transcriptional repressor GATA binding 1)
- TTN (titin)
- VEGFC (vascular endothelial growth factor C)
- XPO4 (exportin 4)
